# Sqstm1

Organism: Mus musculus
Source: miEAA, miRTarBase mature

microRNAs (4):
mmu-miR-20a-5p, mmu-miR-106a-5p, mmu-miR-17-5p, mmu-miR-93-5p
